extracellularly glycine-gated ion channel activity
Drosophila melanogaster, Gene Ontology annotations

Enables the transmembrane transfer of an ion by a channel that opens when glycine is bound by the channel complex or one of its constituent parts on the extracellular side of the plasma membrane.

Identifier: GO:0016933
Synonyms: extracellular-glycine-gated ion channel activity
Parent terms: is a excitatory extracellular ligand-gated monoatomic ion channel activity
Aspect: molecular function
Evidence codes: ISS sequence or structural similarity

Genes annotated directly (1):
- Grd (Glycine receptor): enables, ISS PMID:8189252
